Tube1
Mus musculus, miEAA, miRTarBase mature

microRNAs (7):
mmu-miR-10a-5p, mmu-miR-10b-5p, mmu-miR-3082-5p, mmu-miR-665-3p, mmu-miR-706, mmu-miR-759, mmu-miR-875-3p
